MRPS31
Homo sapiens, Enrichr library BioPlex 2017

Set type: proteins that physically interact with the named protein or belong to its complex
Resource: http://bioplex.hms.harvard.edu/

Genes (44):
MRPS34, RRS1, PTCD3, MRPS21, ZC3HAV1, MRPS9, MRPS5, MRPS18B, RPL18, MRPS14, ZNF707, SNRNP70, PDGFB, MRPS25, TRA2A, MRPS33, HNRNPR, PPAN, ZFC3H1, MRPS26, MRPS18C, E4F1, MRPS35, MRPS7, ZNF331,
MRPS24, MRPS2, MRPS27, CCDC59, TRMT10B, AURKAIP1, MRPS11, CDK19, MRPS15, MRPS23, RBM42, DAP3, ZBTB48, BHLHA15, ZNF324B, MRPS10, NOL12, RPS8, FAM177A1
